# RFK

Organism: Homo sapiens
Source: Harmonizome dataset Pathway Commons Protein-Protein Interactions
Set type: interacting protein
Association: protein-protein associations from low-throughput or high-throughput protein-protein interaction data
Measurement: association by data aggregation

riboflavin kinase. Riboflavin kinase (RFK; EC 2.7.1.26) is an essential enzyme that catalyzes the phosphorylation of riboflavin (vitamin B2) to form flavin mononucleotide (FMN), an obligatory step in vitamin B2 utilization and flavin cofactor synthesis (Karthikeyan et al., 2003 [PubMed 12623014]).[supplied by OMIM, Nov 2009] (NCBI Entrez Gene Database, 55312)

Genes (9):
RAC1, DNAJB9, CYBB, NOX1, UBC, CYBA, RAB1A, TNFRSF1A, TRADD

Link: http://www.ncbi.nlm.nih.gov/gene/55312
